Organism: Mus musculus
Source: Rat Genome Database disease ontology annotations
Evidence codes: IEP expression pattern; IMP mutant phenotype; ISO sequence orthology

Genes annotated directly (43):
- Adam33 (a disintegrin and metallopeptidase domain 33): susceptibility, ISO PMID:19258923
- Bcl2 (B cell leukemia/lymphoma 2): severity, ISO PMID:26541527
- Bcl2l1 (BCL2-like 1): severity, ISO PMID:26541527
- C3 (complement component 3): IMP PMID:12235218 | resistance, ISO PMID:19258923
- Casp1 (caspase 1): ISO PMID:15196254
- Cat (catalase): IEP PMID:21471094
- Ccl5 (C-C motif chemokine ligand 5): ISO PMID:19005677 | susceptibility, ISO PMID:19099677
- Cd14 (CD14 antigen): ISO PMID:17471431
- Cd274 (CD274 antigen): IEP PMID:22797302 | treatment, IMP PMID:22797302
- Csf2 (colony stimulating factor 2 (granulocyte-macrophage)): ISO PMID:20088864
- Cx3cr1 (C-X3-C motif chemokine receptor 1): ISO PMID:16645504; ISO PMID:18257903
- Cxcl10 (C-X-C motif chemokine ligand 10): ISO PMID:12909590; ISO PMID:20561238
- Cxcr3 (C-X-C motif chemokine receptor 3): ISO PMID:20561238
- Fas (Fas cell surface death receptor): severity, ISO PMID:26541527
- Flt3 (FMS-like tyrosine kinase 3): severity, ISO PMID:26541527
- Gapdh (glyceraldehyde-3-phosphate dehydrogenase): severity, ISO PMID:26541527
- Il15 (interleukin 15): severity, ISO PMID:26541527
- Il17a (interleukin 17A): susceptibility, ISO PMID:17703412
- Il1rl1 (interleukin 1 receptor-like 1): ISO PMID:22574108
- Il1rn (interleukin 1 receptor antagonist): susceptibility, ISO PMID:19258923
- Il33 (interleukin 33): ISO PMID:28471975
- Il4ra (interleukin 4 receptor, alpha): IMP PMID:20404812; ISO PMID:12508140 | susceptibility, ISO PMID:17703412
- Il6 (interleukin 6): ISO PMID:14738241
- Il9 (interleukin 9): ISO PMID:15051283
- Jak3 (Janus kinase 3): severity, ISO PMID:26541527
- Klrk1 (killer cell lectin-like receptor subfamily K, member 1): susceptibility, ISO PMID:29967528
- Mpo (myeloperoxidase): ISO PMID:7841728
- Muc1 (mucin 1, transmembrane): severity, ISO PMID:19856476
- Nfkb1 (nuclear factor of kappa light polypeptide gene enhancer in B cells 1, p105): severity, ISO PMID:26541527
- Nfkbia (nuclear factor of kappa light polypeptide gene enhancer in B cells inhibitor, alpha): susceptibility, ISO PMID:23487427
- Nos2 (nitric oxide synthase 2, inducible): ISO PMID:29253610 | susceptibility, ISO PMID:17703412
- Ormdl3 (ORM1-like 3 (S. cerevisiae)): severity, ISO PMID:37877592
- Pdcd1 (programmed cell death 1): IEP PMID:22797302
- Postn (periostin, osteoblast specific factor): ISO PMID:28471975
- Ptgdr2 (prostaglandin D2 receptor 2): ameliorates, IMP PMID:29743346
- Ptger2 (prostaglandin E receptor 2 (subtype EP2)): ISO PMID:30562046
- Stat5a (signal transducer and activator of transcription 5A): severity, ISO PMID:26541527
- Tlr4 (toll-like receptor 4): ISO PMID:14738455; ISO PMID:19497921
- Tlr5 (toll-like receptor 5): susceptibility, ISO PMID:19258923
- Tnf (tumor necrosis factor): ISO PMID:20088864 | susceptibility, ISO PMID:17703412; ISO PMID:19849941
- Tnfrsf10b (tumor necrosis factor receptor superfamily, member 10b): severity, ISO PMID:26541527
- Tslp (thymic stromal lymphopoietin): severity, ISO PMID:28471975
- Vdr (vitamin D (1,25-dihydroxyvitamin D3) receptor): susceptibility, ISO PMID:17703412; ISO PMID:18266602

Shown not to apply (1):
- Il1rl1 : no association, ISO PMID:22574108

Further genes annotated to more specific terms (1):
- Gc (vitamin D binding protein)

Disease: Viral Bronchiolitis
This is an acute inflammatory disease of the lower RESPIRATORY TRACT, caused by paramyxoviruses (most commonly RESPIRATORY SYNCYTIAL VIRUS and METAPNEUMOVIRUS) and also by PARAINFLUENZA VIRUS TYPE 3 or rhinovirus. Viral bronchiolitis occurs primarily in infants and young children.
Identifier: DOID:9006928
Synonyms: Viral Bronchiolitides
Parent terms: is a bronchiolitis; is a viral infectious disease
Child terms with annotated genes: Respiratory syncytial virus bronchiolitis (1)
